# dampens

Organism: Homo sapiens
Source: Harmonizome dataset GeneRIF Biological Term Annotations
Set type: biological term
Association: gene-biological term associations from literature-supported statements describing functions of genes
Measurement: association by literature curation

Genes (23):
PTGS2, PAEP, TP53, KIF18A, HLA-G, CHUK, TRAF2, GFI1, NR1H3, CEACAM1, KDM1A, IL1B, KLRK1, PSEN2, THEMIS, JAK2, IL13, SCNN1G, ST3GAL5, STAT3, GSK3A, IL32, IRS1
